G-protein beta/gamma-subunit complex
Schizosaccharomyces pombe, Gene Ontology annotations

The heterodimer formed by the beta and gamma subunits of a heterotrimeric G protein, which dissociates from the alpha subunit upon guanine nuclotide exchange.

Identifier: GO:0031680
Synonyms: G-beta/G-gamma complex
Parent terms: is a protein-containing complex; part of cytoplasm
Aspect: cellular component
Evidence codes: IDA direct assay

Genes annotated directly (2):
- git5 (G protein beta subunit Git5): part of, IDA PMID:11238401
- git11 (heterotrimeric G protein gamma subunit Git11): part of, IDA PMID:11238401
